GO term: proteasome accessory complex
Species: Rattus norvegicus
Database: Gene Ontology annotations
Description: A protein complex, that caps one or both ends of the proteasome core complex and regulates entry into, or exit from, the proteasome core complex.
Identifier: GO:0022624
Parent terms: is a protein-containing complex; part of proteasome complex; part of intracellular anatomical structure
Child terms with annotated genes: proteasome regulatory particle (19); proteasome activator complex (4)
Aspect: cellular component
Evidence codes: IEA electronic annotation; IPI physical interaction; ISO sequence orthology; ISS sequence or structural similarity

Genes annotated directly (15):
- Adrm1 (ADRM1 26S proteasome ubiquitin receptor): part of, IPI PMID:37228199
- Psmc1 (proteasome 26S subunit, ATPase 1): part of, IPI PMID:37228199; ISS; IEA; ISO
- Psmc2 (proteasome 26S subunit, ATPase 2): part of, IPI PMID:37228199; ISS; IEA; ISO
- Psmc3 (proteasome 26S subunit, ATPase 3): part of, IPI PMID:37228199; ISS; ISO
- Psmc4 (proteasome 26S subunit, ATPase 4): part of, IPI PMID:37228199; ISS; IEA; ISO
- Psmc5 (proteasome 26S subunit, ATPase 5): part of, IPI PMID:37228199; ISS; IEA; ISO
- Psmc6 (proteasome 26S subunit, ATPase 6): part of, IPI PMID:37228199; IEA; ISO
- Psmd1 (proteasome 26S subunit, non-ATPase 1): part of, IPI PMID:37228199; ISS; IEA; ISO
- Psmd11 (proteasome 26S subunit, non-ATPase 11): part of, IPI PMID:37228199; ISS; IEA; ISO
- Psmd13 (proteasome 26S subunit, non-ATPase 13): part of, IPI PMID:37228199; ISS; ISO
- Psmd14 (proteasome 26S subunit, non-ATPase 14): part of, IPI PMID:37228199; IEA; ISO
- Psmd2 (proteasome 26S subunit ubiquitin receptor, non-ATPase 2): part of, IPI PMID:37228199; ISS; IEA; ISO
- Psmd5 (proteasome 26S subunit, non-ATPase 5): part of, IEA; ISO
- Psmd7 (proteasome 26S subunit, non-ATPase 7): part of, IPI PMID:37228199
- Psmd8 (proteasome 26S subunit, non-ATPase 8): part of, IPI PMID:37228199; IEA; ISO

Genes annotated directly: part of, ISO (4):
- Psmd4 (proteasome 26S subunit ubiquitin receptor, non-ATPase 4)
- Psmd3 (proteasome 26S subunit, non-ATPase 3)
- Psmd6 (proteasome 26S subunit, non-ATPase 6)
- Psmd12 (proteasome 26S subunit, non-ATPase 12)

Further genes annotated to more specific terms (7):
Psmd9, Psme2, Psme3, Psme1, LOC100362709, Sem1, Psmd10
